GO term: actin binding
Organism: Danio rerio
Source: Gene Ontology annotations
Aspect: molecular function
Evidence codes: IBA biological aspect of ancestor; IDA direct assay; IEA electronic annotation; ISS sequence or structural similarity
Binding to monomeric or multimeric forms of actin, including actin filaments.
Identifier: GO:0003779
Parent terms: is a cytoskeletal protein binding
Child terms with annotated genes: actin monomer binding (9); actin filament binding (110)

Genes annotated directly (3):
- cald1b (caldesmon 1b): enables, IDA PMID:20591105
- msrb2 (methionine sulfoxide reductase B2): enables, ISS
- ppp1r42 (protein phosphatase 1, regulatory subunit 42): enables, ISS

Genes annotated directly: enables, IEA (111):
- abl1 (ABL proto-oncogene 1, non-receptor tyrosine kinase)
- ablim1a
- ablim1b
- ablim2
- abraa
- ankrd24 (ankyrin repeat domain 24)
- cald1a (caldesmon 1a)
- capzb
- cisha (cytokine inducible SH2 containing protein a)
- cnn1a (calponin 1, basic, smooth muscle, a)
- cnn1b (calponin 1, basic, smooth muscle, b)
- cnn2 (calponin 2)
- cobl (cordon-bleu WH2 repeat protein)
- cttn (cortactin)
- daam1a (dishevelled associated activator of morphogenesis 1a)
- daam1b (dishevelled associated activator of morphogenesis 1b)
- daam2 (dishevelled associated activator of morphogenesis 2)
- dbn1 (drebrin 1)
- dbnlb (drebrin like b)
- diaph2 (diaphanous related formin 2)
- dmtn
- dusp19b (dual specificity phosphatase 19b)
- epb41a (erythrocyte membrane protein band 4.1a)
- epb41l2 (erythrocyte membrane protein band 4.1 like 2)
- epb41l3a (erythrocyte membrane protein band 4.1 like 3a)
- espn (espin)
- evlb (Enah/Vasp-like b)
- ezrb (ezrin b)
- fhdc1 (FH2 domain containing 1)
- fhdc2 (FH2 domain containing 2)
- fhdc3 (FH2 domain containing 3)
- fhdc4 (FH2 domain containing 4)
- fhod1 (formin homology 2 domain containing 1)
- fhod3a (formin homology 2 domain containing 3a)
- fhod3b (formin homology 2 domain containing 3b)
- fmn1 (formin 1)
- fmn2a (formin 2a)
- fmn2b (formin 2b)
- fmnl1a (formin like 1a)
- fmnl1b (formin like 1b)
- fmnl2a (formin like 2a)
- fmnl2b (formin like 2b)
- fmnl3 (formin like 3)
- fscn1b (fascin actin-bundling protein 1b)
- grid2ipa (Grid2 interacting protein a)
- hcls1 (hematopoietic cell-specific Lyn substrate 1)
- hip1 (huntingtin interacting protein 1)
- hip1ra (huntingtin interacting protein 1 related a)
- hip1rb (huntingtin interacting protein 1 related b)
- inf2 (inverted formin 2)
- jmy (junction mediating and regulatory protein, p53 cofactor)
- klhl27 (kelch like family member 27)
- lmod1b (leiomodin 1b (smooth muscle))
- lsp1a (lymphocyte specific protein 1 a)
- lsp1b (lymphocyte specific protein 1 b)
- mtss1 (MTSS I-BAR domain containing 1)
- mtss1la (MTSS I-BAR domain containing 2a)
- mtss2b (MTSS I-BAR domain containing 2b)
- neb (nebulin)
- nebl (nebulette)
- nrap (nebulin-related anchoring protein)
- pfn4 (profilin family member 4)
- pxk (PX domain containing serine/threonine kinase)
- rai14 (retinoic acid induced 14)
- shroom1 (shroom family member 1)
- shroom2a (shroom family member 2a)
- shroom2b (shroom family member 2b)
- shroom3 (shroom family member 3)
- si:ch211-203d1.3 (si:ch211-203d1.3)
- si:ch73-362m14.4 (si:ch73-362m14.4)
- si:dkey-178k16.1 (si:dkey-178k16.1)
- si:dkey-29b11.3 (si:dkey-29b11.3)
- si:dkey-40c11.2 (si:dkey-40c11.2)
- spire1a
- spire1b
- spire2
- sptb (spectrin, beta, erythrocytic)
- sptbn1 (spectrin, beta, non-erythrocytic 1)
- sptbn2 (spectrin, beta, non-erythrocytic 2)
- sptbn4b (spectrin, beta, non-erythrocytic 4b)
- ssh1a (slingshot protein phosphatase 1a)
- svila (supervillin a)
- svilc (supervillin c)
- svild (supervillin d)
- syne1a (spectrin repeat containing, nuclear envelope 1a)
- syne1b (spectrin repeat containing, nuclear envelope 1b)
- tagln (transgelin)
- tln1 (talin 1)
- tln2a (talin 2a)
- tln2b (talin 2b)
- tlnrd1 (talin rod domain containing 1)
- ttc4 (tetratricopeptide repeat domain 4)
- twf2b (twinfilin actin-binding protein 2b)
- uacaa (uveal autoantigen with coiled-coil domains and ankyrin repeats a)
- uacab (uveal autoantigen with coiled-coil domains and ankyrin repeats b)
- vill (villin-like)
- wasa
- wasf1 (WASP family member 1)
- wasf2 (WASP family member 2)
- wasf3a (WASP family member 3a)
- wasla
- whamm
- wipf1a (WAS/WASL interacting protein family, member 1a)
- wipf1b (WAS/WASL interacting protein family, member 1b)
- wipf2a (WAS/WASL interacting protein family, member 2a)
- wipf3 (WAS/WASL interacting protein family member 3)
- xirp1
- xirp2a
- xirp2b
- zgc:109889 (zgc:109889)
- zgc:114123 (zgc:114123)

Genes annotated directly: enables, IEA; IBA (9):
msnb msna pfn1 ssh1b cap2 pfn2b ssh2a lmod2a ssh2b

Genes annotated directly: enables, IBA (24):
phactr3b, mlphb, pdlim2, mlpha, map1sb, synpo2a, ncalda, mical2a, fhl3a, myripb, lmod1a, synpo2b, eps8l1b, map1aa, eps8l3a, eps8l3b, pdlim3b, pdlim7, synpo2lb, lmod2b, myripa, fhl3b, ncaldb, lmod3

Genes annotated directly: enables, ISS; IBA (6):
mical1 mical2b mical3a mical3b phactr4a phactr4b

Further genes annotated to more specific terms (81):
- abitram
- actr2a
- actr2b
- add1 (adducin 1 (alpha))
- add2 (adducin 2 (beta))
- add3b (adducin 3 (gamma) b)
- aif1l (allograft inflammatory factor 1 like)
- capga
- capgb
- cobll1a (cordon-bleu WH2 repeat protein like 1a)
- cobll1b (cordon-bleu WH2 repeat protein like 1b)
- coro1ca (coronin 1Ca)
- coro1cb (coronin 1Cb)
- coro2aa (coronin 2Aa)
- coro6 (coronin 6)
- ctnna1 (catenin alpha 1)
- ctnna2 (catenin alpha 2)
- ctnnal1 (catenin alpha like 1)
- cyfip1 (cytoplasmic FMR1 interacting protein 1)
- ehbp1 (EH domain binding protein 1)
- flii
- flna
- flnba (filamin B a)
- flnbb (filamin B b)
- flnca
- flncb
- fscn2a (fascin actin-bundling protein 2, retinal a)
- gas2b (growth arrest specific 2b)
- gas2l1 (growth arrest specific 2 like 1)
- gas2l2 (growth arrest specific 2 like 2)
- gsna (gelsolin a)
- iqgap2 (IQ motif containing GTPase activating protein 2)
- lcp1 (lymphocyte cytosolic protein 1 (L-plastin))
- lima1b
- limd2 (LIM domain containing 2)
- marcksl1a (MARCKS-like 1a)
- marcksl1b (MARCKS-like 1b)
- micall2b (mical-like 2b)
- mpripa (myosin phosphatase Rho interacting protein a)
- mpripb (myosin phosphatase Rho interacting protein b)
- myh10 (myosin, heavy chain 10, non-muscle)
- myh11a (myosin, heavy chain 11a, smooth muscle)
- myh11b (myosin, heavy chain 11b, smooth muscle)
- myh14 (myosin, heavy chain 14, non-muscle)
- myh7 (myosin heavy chain 7)
- myh7ba (myosin, heavy chain 7B, cardiac muscle, beta a)
- myh7bb (myosin, heavy chain 7B, cardiac muscle, beta b)
- myh7l (myosin heavy chain 7-like)
- myh9a (myosin, heavy chain 9a, non-muscle)
- myh9b (myosin, heavy chain 9b, non-muscle)
- myha (myosin, heavy chain a)
- myhb (myosin, heavy chain b)
- myhz1.1 (myosin, heavy polypeptide 1.1, skeletal muscle)
- myhz1.1l (myosin, heavy polypeptide 1.1, like)
- myhz1.2 (myosin, heavy polypeptide 1.2, skeletal muscle)
- myhz1.3 (myosin, heavy polypeptide 1.3, skeletal muscle)
- myo16 (myosin XVI)
- myo6a (myosin VIa)
- myo6b (myosin VIb)
- myo9aa (myosin IXAa)
- pls1 (plastin 1 (I isoform))
- pls3 (plastin 3 (T isoform))
- ppp1r9a (protein phosphatase 1, regulatory subunit 9A)
- ppp1r9ala (protein phosphatase 1 regulatory subunit 9A-like A)
- ppp1r9alb (protein phosphatase 1 regulatory subunit 9A-like B)
- ppp1r9ba (protein phosphatase 1, regulatory subunit 9Ba)
- samd14 (sterile alpha motif domain containing 14)
- scin (scinderin)
- scinlb (scinderin like b)
- shroom4 (shroom family member 4)
- shtn1 (shootin 1)
- si:dkey-238i5.2 (si:dkey-238i5.2)
- sptan1 (spectrin alpha, non-erythrocytic 1)
- syne3 (spectrin repeat containing, nuclear envelope family member 3)
- tmem201 (transmembrane protein 201)
- tmsb (thymosin, beta)
- tmsb2 (thymosin beta 2)
- tpm3 (tropomyosin 3)
- tpma (alpha-tropomyosin)
- triobpa (TRIO and F-actin binding protein a)
- zgc:66156 (zgc:66156)
